response to purine-containing compound
Gallus gallus, Gene Ontology annotations

Any process that results in a change in state or activity of a cell or an organism (in terms of movement, secretion, enzyme production, gene expression, etc.) as a result of a purine-containing compound stimulus.

Identifier: GO:0014074
Parent terms: is a response to nitrogen compound
Child terms with annotated genes: response to caffeine (4); response to ATP (15); response to cAMP (26); response to cGMP (5); cellular response to purine-containing compound (6)
Aspect: biological process
Evidence codes: IEA electronic annotation

Genes annotated directly: involved in, IEA (4):
TRPM2, ADA, ADORA1, ADORA2A

Further genes annotated to more specific terms (49):
ENPP1, P2RX4, CASQ2, ABCC9, RAPGEF2, SLC26A3, RAPGEF3, CACNA1S, P2RX1, TRPC3, DMTN, PDE3A, DGKQ, PCK2, AQP8, RYR2, HCN4, P2RX3, AQP1, P2RY12, CRHBP, HCN2, KCNJ11, RAP1B, P2RX7,
CFTR, LOC101748756, AKAP6, FBN1, P2RY6, ITPR2, AANAT, P2RX6, ABCC8, KCNE1, P2RX2, NPR2, PCK1, AKAP9, KCNQ1, IGFBP5, NT5E, HCN1, P2RY1, P2RX5, WT1, SLC5A5, INPP5K, AHR1A
